2313287
Homo sapiens, Harmonizome dataset CCLE Cell Line Gene Expression Profiles

Set type: cell line
Association: gene-cell line associations by differential expression of gene across cell lines
Measurement: gene expression by microarray

High expression (408):
GSTCD, IQGAP3, PTK6, URB1, PNLDC1, SMAD2, TNFSF15, C9orf152, EIF2S2, PTP4A1, DGAT1, ZMYND15, RNF19B, TESC, CASP9, STAM2, HAR1A, MUC5B, UTP20, FXYD4, C8G, ABTB1, RAB33B, SCD, UBXN10,
TGIF1, S100A14, MTMR11, CACNB2, TRMT10A, TUBAL3, NR4A2, B4GALT1, PPP1R16A, CATSPER3, GALNT7, TMED6, PART1, IYD, SPAG1, PBLD, FA2H, PSMA5, RNASE4, BCO1, PGGT1B, MYO1D, OPLAH, POC1B, CARD18,
ABLIM1, INSL4, SULT1E1, MYH13, AQP3, EBAG9, CTNNB1, MTA2, SLC7A1, EMC2, LANCL1, MUC13, ABCG1, IFT172, GRIN2C, PLA2G4A, PCSK9, ZNF75D, YWHAZ, PER2, TKTL1, ACBD5, DIP2C-AS1, CYP2C18, ARFGEF2,
SLCO1B3, TCN1, DTWD2, KCNRG, CCDC51, ARHGAP26, FXYD3, GUCY2C, HOXC10, TOR1AIP2, CPNE4, FAM91A1, PLAAT3, PAFAH2, NOSTRIN, LDHD, SRC, GMDS, PPA2, GOT1, FUT3, KANK3, CEP170B, PRODH, C1orf210,
SLC13A2, C1orf226, PDE4D, NAPRT, PPP4R1L, PYDC1, MTCH2, PARD6B, TPM3, PCK2, AP1AR, RORC, CXCL3, DDIT4, KLHL35, RASGEF1A, IAPP, GABRB1, SEC23B, PPM1N, TJP3, ARHGAP12, CT83, ADAM17, RAB22A,
DQX1, POLM, CLCN3, SLC9D1, FUT6, RCHY1, SEPSECS, CPLANE2, SLC39A9, TC2N, ADSS1, PTPN11, KCTD6, PTBP3, TIRAP, GPX2, EVA1C, RABL3, SPIRE2, LOC339874, PPP4R3A, EEIG2, NHLRC2, LENG9, KLF3,
CDK2AP2, CXCL16, TCP11L2, ZNF449, HYAL1, SLC45A4, NOS1AP, PEX11G, RBM47, ATP1B1, ATP2A2, PRELID3B, ZFP91, GOLPH3L, ANAPC16, ALDH2, DECR1, MSMB, SCARB2, TM4SF5, AKR1E2, DLG3, SLC35A1, C8orf82, MRPL35,
NQO1, TRUB1, LDHAL6B, PSCA, TRIM10, SLC7A11, PTGS2, SYNGR3, TLDC2, GPR108, CDHR5, TSPAN15, EAF1, FAM120AOS, NDUFS1, GLG1, CARD14, SLC50A1, RAD21-AS1, RNF145, EFCAB14, RDH16, GNPNAT1, KLHL28, CHAC1,
MMAA, CCK, CARMIL1, CMBL, TMEM54, ARHGEF38, TSC22D3, SERPINB5, VASP, HGD, TAF2, PLK3, TTLL13, PLRG1, CYP2C9, PSEN1, OAS1, TXNDC12, TOM1L1, GAST, KCNU1, ASIC1, ANG, UQCRB, MISP,
PEX7, MST1R, AQP5, ARHGEF16, SLC44A4, SNX27, PRKAG1, CD46, RWDD2B, UFM1, TUBE1, FAM216B, ADAMTS9-AS1, ZMYND12, AHI1, TAS2R4, SERHL2, TMEM125, CACNA1D, TAS2R50, PIWIL1, FMO9P, BAIAP2L2, S100P, SLC60A1,
ETFDH, IMPACT, C2orf72, HOXC11, ABHD10, CCDC158, BMAL1, RAP1GAP, ACOX1, RPL8, ATP13A4, PYGB, IDH1, MYO1A, MRPL13, TXNIP, RIPK3, SLC31A1, PDZD8, PFKFB2, GK, NANS, CEACAM8, GUF1, MAPK8,
SAMD12, SH3BGRL2, ZNF252P, CEACAM5, HNMT, LTBP4, ST3GAL1, TFF1, P2RX4, NMNAT1, USP40, SREBF1, RHBDL1, LRATD2, DEDD, MORC4, PPP2R2A, ULBP3, ANKS4B, UNC93B1, ZNF252P-AS1, RASSF6, GRSF1, TLE6, CRNKL1,
ZFTRAF1, IBTK, IRF2BP1, SMG1, RND1, SFTA2, PRKAR2A, UBA5, BAG1, PDSS2, STPG1, UGT2B15, TMEM182, DNAJC10, DESI2, LRRC72, ARFIP2, OSBP, EHF, PPARGC1A, ANKRD11, PHF20L1, ZNF770, CALM1, TNFRSF10B,
BCDIN3D, PLCD3, GALK2, CNKSR1, TMEM62, SPACA4, SLK, ASCC1, ACRBP, NDUFB9, PCNP, CRB3, TMEM164, TCTA, CHMP2B, ESRP1, ARFRP1, MIA3, ARRDC2, NUDT16, ALPG, DNAJC22, LOC100507487, SLC10A7, IGFL2,
TMEM87B, SCYL3, CYC1, MUCL3, KIF5B, INO80, ABHD17C, AIMP1, MIA2, CTF1, SLC29A2, FAM13A, FUCA2, ERN2, GUCA2B, C5, TTC22, EFR3A, SLC9A1, HSPA4L, AZGP1P1, SH2D4A, EML2, MRPL2, TRIB3,
SCN4A, ALDH6A1, SLC6A6, GAN, CLDN7, STX16, GHITM, FURIN, ALDH9A1, IER3IP1, CBR4, CCDC160, AGR2, MICOS10, LOC100129620, PIM3, HLCS, PIP, PRPF39, RTN3, TIMM44, SULT2B1, GPR180, GSR, RPH3AL,
PDCD6IP, MUC1, PMM1, LACC1, MUC3A, DDAH1, NFE2L2, SLC67A1

Low expression (293):
DHH LAMC3 MOB1B LMO1 THUMPD3 ADAMTS14 ZNF680 SFXN5 DIRAS3 GPR146 CASD1 UBA2 CACNG2 SMIM8 PP12719 CHIT1 HTRA3 DNASE2B C10orf67 NEURL1 NIPSNAP2 KDR OLFML1 FBLN2 GNAS
ZNF273 BRD7 COQ10A C6orf163 ZNF655 DROSHA HEXA ACVR1C COL27A1 TMEM74B DEGS1 C1orf56 ASB8 MTERF1 MTMR9LP KIF3C FLNA EGFLAM TTN ASB15 P3H1 MINDY1 SLC25A48 CHPF2 PLN
UBE2Q2 HDGFL2 LOC100507530 KIF26B SLC45A1 UBE2E2 CCND3 ZNF345 HSPH1 CHIC1 CFAP251 SLC26A1 PGLYRP3 ZNF254 CYLC1 KRT72 ARHGAP10 MAP3K3 SPATA24 TXNDC9 FAM170B HIPK2 SLC26A10P PHOX2A RNLS
PNLIPRP3 CAMK1G C1QTNF2 GABRG3 ALKBH3 RSPO3 RRAGC CPNE2 TFAP2D BATF2 OGN FER1L4 TLL2 CHRNA6 DOCK2 KRABD4 HTR3A SYNC OPN4 CD276 TGFB1 FHL3 RNASEH2C ZNF391 MCRIP1
APBA1 PLPP7 ERVV-1 CCDC141 CARMIL2 SDCCAG8 SGCZ ZNF430 BBS5 LY6S-AS1 CHRNA1 H1-7 KCNH5 FADS1 ZNF107 ADGRG7 TMEM72-AS1 NME4 TAF7 ZNF607 DENND5A RPP30 AMZ1 CLUL1 DCST1
RHOBTB3 UNK TCEAL3 SPAG8 P2RX3 MNDA CD180 RTL8A MLH1 SHISA7 SCN10A SCARNA2 ELOVL5 LOC643072 PKIG KCNT1 BNIP3 FLT4 SFTPB BLMH IFNAR2 HAGLR REC8 KIAA1586 LINC00523
FNBP1 CYP1A2 EMILIN3 ZNF599 CUL1 GNGT1 DLX5 HAO1 LILRA5 NR3C1 ZNF383 LOXL3 SLC15A1 TEKT5 SPINDOC PCSK1N DOCK8-AS1 NCR3 EFHC1 SPAG16 PANX3 C20orf181 GALR1 AANAT HTRA2
C1QTNF1 RFX2 ACTL6B AP3M2 NELL1 DNAAF1 LOC388692 LOC100507065 HYCC1 NRAD1 SSC5D CHGA IL5RA TSPYL4 LOC100506731 ZNF461 ROCK1 AA06 LRRC4C RERGL CRISP2 LOC441204 F13A1 LOC100505978 CAPZA3
PPP1R18 TRDV3 IL27RA ADRA1B SYNDIG1 RPRML TMEM255B RECQL ORAI2 MAP3K12 CARD8 AP4B1 MSANTD1 MRTFA CNTD1 DSCAML1 PGS1 GDF11 ZFYVE9 AKAP5 SPI1 MYL6B ADAMTS8 NYAP1 SIGLEC11
FGF23 TSSK2 NTSR1 EPM2AIP1 CRYAB GLRX FAM216A C19orf12 CECR2 GABBR2 POLG SNX32 CFAP410 NOL11 WDR77 NTAN1 ZBED8L C8orf74 GPR21 PHF13 GRK3 ZACN WFDC10A ERC1 DCLRE1B
ETNK2 GREB1 TRAV16 ADAM28 KCNH1 CRYBB1 STK32C TEKTL1 KLHL3 ZNF358 BMF CUBN CPLANE1 CSN1S2AP TMEM163 DGKI DDX20 SORBS3 ZC3H11D TPST1 LRIF1 EIF2B1 TUBA1A NKAIN2 RGS9
HSPA8 NANOS2 CCDC85A TMEM131L PLEKHS1 VASH1 LYST TCEAL8 ZNF117 NEU2 CLIP4 RERE SMAP1 KRT85 NPBWR1 PIP4P2 RASGRP1 HTR1E
